Organism: Homo sapiens
Source: Harmonizome dataset DGIdb Drug Targets 2026
Set type: drug
Association: protein-drug associations by data aggregation and curation
Measurement: association by data aggregation

Genes (16):
- UST (uronyl 2-sulfotransferase)
- PPM1A (protein phosphatase, Mg2+/Mn2+ dependent 1A)
- SLC39A14 (solute carrier family 39 member 14)
- GNB3 (G protein subunit beta 3)
- KCNJ10 (potassium inwardly rectifying channel subfamily J member 10)
- NOS3 (nitric oxide synthase 3)
- KCNE1 (potassium voltage-gated channel subfamily E regulatory subunit 1)
- SLC6A4 (solute carrier family 6 member 4)
- SLC6A2 (solute carrier family 6 member 2)
- BDNF (brain derived neurotrophic factor)
- ADRA2A (adrenoceptor alpha 2A)
- ADRA1A (adrenoceptor alpha 1A)
- DRD1 (dopamine receptor D1)
- ATXN2 (ataxin 2)
- CYP2D6 (cytochrome P450 family 2 subfamily D member 6 (gene/pseudogene))
- TP53 (tumor protein p53)

Set: NORTRIPTYLINE
An organic tricyclic compound that is 10,11-dihydro-5H-dibenzo[a,d][7]annulene substituted by a 3-(methylamino)propylidene group at position 5. It is an active metabolite of amitriptyline. (Chemical Entities of Biological Interest Ontology, CHEBI_7640)
Link: https://dgidb.org/results?searchType=drug&searchTerms=NORTRIPTYLINE
